Organism: Rattus norvegicus
Source: Alliance of Genome Resources disease annotations
Evidence codes: IEA electronic annotation

Associated genes (1):
- Slc6a19 (solute carrier family 6 member 19): implicated via orthology, IEA based on SLC6A19 (Hsa), Slc6a19 (Mmu)

Disease: Hartnup disease
An amino acid metabolic disorder that is caused by abnormalities of the renal tubules and is characterized especially by aminoaciduria involving only monocarboxylic monoamines, a dry red scaly rash, and episodic muscular incoordination due to the effects of the disease on the cerebellum.
Identifier: DOID:1060
Synonyms: aminoaciduria, Hartnup type; deficiency of tryptophan oxygenase; Hartnup disorder; HND; neutral 1 amino acid transport defect; neutral amino acids transport disorder
Parent terms: is a Renal Aminoacidurias; is a Metabolic Brain Diseases, Inborn; is a Amino Acid Transport Disorders, Inborn; is a amino acid metabolic disorder
